OACM5-1
Homo sapiens, Harmonizome dataset COSMIC Cell Line Gene Mutation Profiles

cell line derived from -666 (Catalogue of Somatic Mutations In Cancer)

Set type: cell line
Association: gene-cell line associations by mutation of gene in cell line
Measurement: gene mutation by data aggregation

Genes (296):
ABCA5 ACTN4 ACTRT2 ADAMTS18 ADAMTSL2 ADGRV1 ADORA2A AGBL3 AHSG AIG1 AKAP3 ALAS1 AP1B1 APOL5 ARHGAP20 ARHGAP32 ASTN2 ATAD3C ATP11B ATP13A5 ATP1A4 ATP6V0A2 ATXN3 BARHL1 BAZ2B
BCAM BCAT1 BICD1 BLTP1 BMP8A BOD1L1 BRAF BRPF1 C4A C4B CA3 CACNA1S CASZ1 CBLN3 CC2D1A CCDC175 CCDC27 CCND2 CD79A CDH11 CDH9 CELF2 CFDP1 CHL1 CHST14
CHUK CLCN2 CLCNKB CNTNAP5 COL24A1 COQ7 CYP2F1 DAAM2 DDRGK1 DENND1C DIS3L2 DLEC1 DNAAF10 DNAH17 DNAH2 DOCK9 DOK6 DST DUSP13B EP400 ERBB2 ERCC4 ERGIC2 ETS1 EXD3
EXOC3 FAM24A FAM47B FAM91A1 FAT3 FBXO11 FCER2 FHOD3 FLNA FMN2 FMR1 FOXP2 FPR1 FPR2 FRG1BP FRG2C FRYL GALNT3 GDA GIGYF2 GNAO1 GNRHR GOLGA8J GP6 GPHRB
GRB7 GRIA3 GSTO1 GTF2E1 GTPBP1 H4C6 HCFC1 HELZ2 HOXC11 HR HRH2 HS1BP3 HSPA1L HSPG2 HTR5A HYDIN ICE1 IER3 IFIH1 IGFN1 IGSF10 IGSF23 IL21R INO80E IQSEC3
ITFG2 ITGA1 ITGA2 ITPR1 KCNH5 KCNJ12 KDM3B KIAA0586 KIF26B KLHL29 KRT17P1 KRT6B KRTAP5-1 LAMA3 LAMB4 LEFTY2 LEO1 LEPR LGR6 LONRF3 LRATD2 MAGED1 MAGI2 MBD3L2 MED14
MGAM MID2 MTMR12 MTOR MTSS1 MUC16 MUC4 MXRA5 MYH8 MYO3A MYOD1 MYOM2 NBPF10 NCAM2 NEK5 NFE2L3 NHSL1 NLRP8 NOTCH2NLA NPR3 NPS NRIP1 NRXN3 NSD2 NYNRIN
OBI1 OFD1 OPHN1 OR10V1 OR1D5 OR4K5 OR52R1 OTOF OVGP1 PCDH10 PCDH12 PCDHB4 PCDHGA8 PCDHGB1 PCYT2 PDE3B PEAK1 PEF1 PHF19 PIGN PIK3R5 PKD2L2 PKP3 PLA2G4E PLCB2
PLCG2 PLCH1 PLK1 PLK4 PNMA8B PNPLA3 POLRMT POMT1 POP4 PPP2CA PPRC1 PRF1 PRKCSH PRKD1 PRRC2C PWWP2B PXDN RALGAPA1 RBM23 REL RHOBTB3 RIC1 RICTOR RNF157 RPL37
RSPH4A RTN1 RUVBL2 RYR3 S100A1 SCN11A SDK1 SEC24C SELENON SENP1 SERINC4 SGIP1 SGO2 SGSM3 SH2D4B SLC13A4 SLC27A6 SLC39A12 SLC5A5 SPTBN4 SSX7 ST6GALNAC1 STAB1 SYT16 TAF1C
TBX22 TCERG1L TFCP2L1 TGM1 THEMIS TIMD4 TK1 TMEM168 TNFRSF9 TNNI3K TNRC6A TNXB TP53 TRIM41 TRIM58 TRIM7 TSHZ3 TUBGCP3 TUFM UBA7 UNC5B USH2A USP16 VCAM1 VCL
VCPIP1 YLPM1 ZBTB8A ZDBF2 ZDHHC7 ZFP28 ZNF208 ZNF252P ZNF331 ZNF420 ZNF443 ZNF462 ZNF518B ZNF536 ZNF608 ZNF660 ZNF841 ZNF845 ZNF85 ZRANB3 ZSWIM8
